Organism: Aspergillus nidulans FGSC A4
Source: Gene Ontology annotations
Aspect: cellular component
Evidence codes: IBA biological aspect of ancestor

Genes annotated directly (1):
- ANIA_01178 (mago nashi family protein): part of, IBA

GO term: exon-exon junction subcomplex mago-y14
Component of the core exon-exon-junction complex (EJC). Fairly conserved in eukaryotes; in Drosophila, consists of the Mago and Y14 (tsunagi) gene products. Important for coupling nuclear and cytoplasmic events in gene expression. Inhibits the ATPase activity of eIF4AIII (Q9VHS8) to ensure a stable association of the EJC core with the mRNA.
Identifier: GO:1990501
Synonyms: exon junction subcomplex MAGOH-Y14; MGN-RBM8A complex
Parent terms: is a exon-exon junction complex; is a ATPase inhibitor complex
